# inferior occipital gyrus, right, inferior bank of gyrus

Organism: Homo sapiens
Source: Harmonizome dataset Allen Brain Atlas Adult Human Brain Tissue Gene Expression Profiles
Set type: tissue
Association: gene-tissue associations by differential expression of gene across tissues
Measurement: gene expression by microarray

High expression (1325):
PGAM1P8 PSAP PRR4 FSCN1 CA5BP1 PGD SPRR1B POLL PDAP1 YPEL5 RNF121 SNX17 LOC100287015 SMUG1 YIPF3 XRCC6 MCOLN1 AP1B1 LOC100288570 AARS1 TRPC4AP TRAP1 FES LMF1 BLOC1S3
RAB4B GET4 TCOF1 NOS2 PGAP3 FAHD2B RRAGA TUBGCP2 ATG13 SCAMP3 MAP7D1 TRAPPC12 CTU2 ABHD17AP4 PLA2G6 UBL7 GMPR2 ADSL MRPS18B DDB1 IGSF8 MLST8 FAM50A KYAT1 SEPTIN8
SLC35H1 GBF1 CLPTM1 MRPL24 GPAA1 DIP2C ADAT1 HMBS PEPD CYBC1 PPIAL4A MRPS7 TMEM203 CHTF8 UROD ZFYVE21 DHX35 SERINC3 SCYL1 PNLDC1 TBC1D2 CTSD VPS28 SH3GLB2 PNMA6A
TMEM214 DMAP1 RER1 GPN2 FAM13B PJVK AP2M1 PGS1 BTBD6 MAF1 GIPC1 RNF167 TMEM80 ZNF436-AS1 TAF15 NIF3L1 AMPD2 ANAPC5 STARD10 ASXL1 HES6 TEX264 C20orf173 ARFGAP1 PSMB5
NECAB3 LAGE3 TSR3 STK16 CERS4 DPH2 PICK1 GTPBP6 NADK ARHGEF18 LETMD1 MRPS2 SACK1D GPR108 SARS1 G6PD NOMO2 NT5M TMEM161A C1orf159 SGTA BCKDHA CDIP1 DUSP26 THOP1
GPATCH3 TUBGCP5 FAM3A KATNB1 FASTKD4 VPS52 DDX28 IMP3 ATP13A1 TUSC1 HDDC3 MAT2B TAF6 BRK1 DDX21 F8A1 AHR ZNF358 KRABD3 LOC254028 TPGS1 COMMD4 MIF4GD EIF3G PRADC1
GPS1 KLHDC4 SIRT6 COQ6 NDUFS2 GMPPA STARD3 UQCRC1 LONP1 FECH HCAR3 GTF3C3 CD2BP2 ATG9A SUN2 RMND5B NDUFV1 PRMT5 PWP2 CYB561D2 BLTP2 ATG101 ANAPC2 EEF2 PRELID1P1
RAB5IF SRP68 ZMAT5 SPATA2 SAMM50 ANKRD13D ANKRD16 FGF22 RPUSD1 WDR24 RAD23A FAIM2 MRPL18 PIN4P1 CCL3L1 PLLP TMEM8B SHISA4 GSTZ1 ST3GAL3 HDAC11 CUTA AIMP2 TMEM121 DNAH1
FAM86DP PSMF1 CEBPA-DT TACC1 VCX MBD3 DHX30 BCS1L GMPPB KIF1A QPCTL ACP2 MRTO4 ABCA2 EMC8 CCL3 GLIDR XXYLT1 GTF3C1 CSPG4P2Y ART3 AIFM3 FIZ1 RNF220 LOC729313
TMEM115 AP2S1 TECPR1 PIGQ THOC5 SLC25A11 SLBP PRKAG1 AKR1A1 CERCAM IAH1 ZNF142 DSCAML1 LOC407835 MED27 TCF25 XPC GPATCH4 DET1 DVL3 AP4M1 HHIPL2 ZFPL1 SNHG11 PPIA
METTL2B ASH2L UBE2D2 COPRS PEX11B C1QTNF6 CCM2 B3GNT9 GRK2 BTBD2 DNM1 ANTKMT PGK1 PARK7 ABCF1 FLJ38668 DHX8 OCEL1 ATG7 OTUB1 MYLIP E2F1 D2HGDH DALRD3 MLF2
LYSMD4 RCN3 FBXL17 SLC29A1 ABCF2 BCAS3 PMPCA SLC25A5P1 LOC389332 GNL1 DAGLB CTSL3P ZBTB17 PLCXD1 RALY MAP2K2 ATP6V0C LOC100132356 USP40 NLRP3 RPA2 GRHPR APH1A CARS1 ZSCAN29
GOLGA1 VCX2 TAF9 TEDC1 METTL16 MCRS1 PAOX PIH1D1 HAGHL PHLPP1 ITPK1 FH PEF1 QARS APLP1 NDEL1 SMPD4 PLA2G4C FAHD2A STEAP1 GABARAPL1 NR1H2 LIMS3 ADCK2 PDXP
SLC38A11 BSG HPS6 NUDT9 TSEN15 LMTK1 COQ5 VPS25 ATP5PF LTAP1 CCDC81 USP19 PSMC6 MRPS23 TIMM17A CENPBD1P UBE2E3 PACSIN3 GPS2 DDX51 DNAJB2 FN3KRP ST6GAL1 TUBAP2 ANAPC7
FLAD1 COMMD9 ROGDI PTOV1 RNF123 POLRMT ATP6AP1 USP20 RXRB GATAD1 TTI1 MOB2 EIF2B2 ALKBH2 EIF1 MAD1L1 UBE2QL1 SCN2B RCC1L TRMT1 EIF4G1 TMEM18 PCCB VAPA PEX16
DDOST CTNNBL1 TTC23 NAA11 EIF2B5 ZFAND2A TUBA1A DBNL CSTPP1 EXOSC5 RNPEPL1 BAP1 ARL2 ATP5MJ LINC01102 ALAD MYH7B TRAPPC1 NUP214 DMPK DAPK2 AP1M1 TGFBRAP1 DHRS11 CTU1
VPS16 MCRIP1 PHKG2 ARPC4 UCN PTGS1 DAPK3 PIGO AAMP COX18 TMEM244 TMEM9 IGFL2 CLN6 NUDT22 MRPL4 CLCN7 HINT1 FFAR3 CTSA TERF2 PRR18 RTN2 GALNS CRSP8P
ABCB9 DMAC2 HEXA MRPL36 PDE4A EMX1 CCNDBP1 SORL1 SPG21 B3GAT3 RTN4 ITPA RFX8 RBBP7 GSTO1 ZNF410 GPR137 LOC642661 PAQR4 PPP1R15A PPIE LOC100270746 TTLL12 WSB1 MAST4
TYMS HTRA2 CSTF1 MMAB SCAMP4 AP1M2 RAD51D LOC440792 EIF1AD WFDC2 ACSM3 TBC1D25 CRELD1 PANK4 ZSWIM7 CHRM1 INF2 DNAJC30 TRPM2 CIAO2A SMYD5 GPKOW ACAA1 DBNDD1 MRPS26
PGLS C14orf93 ZBTB7A PPP5C CFAP20 LOC399815 ANGPTL8 SEZ6L2 FIBP TUBG2 MVB12A TMEM205 PARP3 TMX2 MDH1 RPSAP52 NHLRC3 FBXW5 CDKN2C CENPV NCBP2AS2 TARS2 NTHL1 SIGLEC8 GDE1
SORCS2 PSRC1 SUCLG1 FSD1 PRSS16 RNH1 WDR46 CD9 MOAP1 PTPRN CNPY3 NKPD1 CDK5RAP1 AZIN2 PLIN2 ADCY6 BYSL MTR INO80E BORCS6 SUPT6H EHMT2 NTMT1 ARHGAP1 HOOK2
PIGK CIDEC KLC2 ACAD9 PAAF1 GALE AKT1 ERGIC3 VMA22 PRPSAP1 DOHH NFS1 TMEM59L RPSA PMM1 IMPA2 ZNF207 EEPD1 COMMD1 SEC13 HSD11B1 RRP8 SLC27A4 PTCD1 RAD51C
CTSL ATP5F1B JAG2 HR TINF2 LY6E ARMC6 PEX7 ABHD17AP3 RNF31 CDRT15P3 LGMN CCAR2 CAPNS1 BCL7B POP5 SLX1A CYP1A1 ARHGEF2 ZDHHC11 PAPSS2 ADORA1 BUD23 P4HTM POGK
PPP2R3C NUDT2 ATP1A4 POLR2E TMEM223 KANSL3 BRD8 PSMG3 GBA1 SIDT2 GPI GRINA CAMSAP3 HS1BP3 IRF3 MRPL10 TMEM268 LZTR1 OIP5 TRMU NFIC TFIP11 RFC2 TRIM41 KIF19
MRPL40 NABP2 BARD1 PHYHIPL MDH1B ECM1 SGCG CHPF ABCA3 KLHDC3 PUF60 FTCDNL1 INTS3 MAFB LINC01547 CUTALP ERG28 MIEF2 CTSV MTX1 RPL19 COA1 DSN1 MAP3K11 SLC66A2
SCRIB PDE6B SIRT5 EI24 FTSJ1 RABGGTA HGS PSMA6 DBNDD2 SART1 MRPL16 FAM20C POLR2G SETD4 MTCH1 C19orf47 GALNT6 MRPL14 PINK1 SATB2-AS1 DVL1 EPHB4 RAB3A PMM2 MANBAL
CCNO CHCHD2 PRRC2A BRF2 KREMEN1 CORO7 IST1 KLC1 POLD2 PPP1R3F MDH2 ELP2 RGCC PPA2 SCAMP1-AS1 COXFA4 AVPI1 PLAC8L1 DNPEP OPRL1 SNRPGP15 ERAL1 ADO SLC38A7 CENPVL1
CYFIP1 DGAT2 GANAB TMEM132C SOX10 ZNHIT3 PC SIN3B KIFAP3 EIF2S1 RAB33A PFAS ATP5MG AKAP8 ATP1A1 UNC5B-AS1 VIPR2 MVD P2RX7 SCN1B CIAPIN1 WWC2-AS2 SULT1A3 PRH2 TIMMDC1
XPO6 PSMD7 EOLA1 DUS2 CYTH2 TIMM17B SF3A1 THEMIS2 LOC644172 EIF2B1 KIFC2 SYNGR2 SPG7 RHOV TAX1BP3 AP2A1 SEC23B FKBPL MOGS CHGA PMF1 BMAL1 PCBP1 SNX9 RPUSD4
MAP1LC3A ATP6V0D1 AHSA1 TMEM14B DPP3 PEBP1 RTL6 MRFAP1 DGCR2 PARP6 FBXO9 STK25 NUBPL DDX23 NUDCD2 CLN8 TRADD ADGRE2 BRD9 EDC3 FBLN7 DUSP28 ISLR DCTN2 GCFC2
MPND ADPRS IGSF11 ALG1L1P RAB5C GHDC APEH THBS3 RUSC2 GFUS CCDC51 POC1A KIF22 UBA1 CRAT PPP1R12C FLOT1 ADAP1 CNOT8 GET3 SHKBP1 ZMYND19 ENTR1P2 PELI3 ENOPH1
PSMD2 LOC148413 PFKP KRT5 TBL3 MAGI2 GAMT AGPAT4-IT1 ZNF691 GAK RNF214 TDRD7 SNCB ACOT4 MAP2K1 PNMA3 MYOZ2 PITRM1 SCAND1 TBCB COPE GOT1 SH2B1 E2F6 TACO1
LRRC23 CAMKK1 DHRS1 YPEL3 COX8A NCKIPSD TRAPPC3 ERI3 UAP1L1 SDHB WDR18 APBA2 GCDH SAMD1 TBCC NAT9 EFTUD2 ZDHHC4 RASD2 YBEY PPFIA3 ERF KLHDC2 ZER1 GPRC5B
CYP2D7 AADAT CYB5D2 VPS33B MRPL38 IARS2 SH3GL1 STOX2 COX7A1 SLC61A1 NELFB NPAS1 IFFO1 ADIPOR2 FHIP2A METTL25B MDP1 APBB1 PRECSIT TRAPPC6A SPAG4 UROS ADGRE5 ELL2 LINC00294
ACTN4 PLEKHM2 RUVBL2 TRO MPPE1 REPIN1 NBPF4 LOC100287869 ASPA CCDC124 RTCB INPPL1 TSSC4 SRR ST3GAL4 NDUFB2 NAA10 PTPN5 ARL6IP5 STX5 ARFIP2 RXYLT1 ARF5 ATP5F1A SCAMP2
SAE1 HSPA8 PIDD1 HHATL CCDC47 SAP30 ZNF682 HARBI1 DHX38 GPX1P1 SLC33A2 PSMG1 LEFTY1 SMPD1 FAM228A COLGALT2 BAG6 MRPL54 TBCD FAM95C NDUFAF1 UNC5A DCTN1 EXOC8 MAGED2
PPIAL4G KIAA0930 IGFBP2 LOC613038 NLRX1 CIZ1 PKD1L2 PNMA1 CRHR2 ZDHHC8BP SNAP47 DDX41 ISOC2 CENPBD2P CBX4 PLEKHB2 HAPLN4 PRPS1 USP5 FAF1 RHNO1 CCER2 AFAP1-AS1 POMGNT1 SMIM7
MYOM2 KAT14 ZBED3 SLC35B1 TOR3A FADS3 P2RX6P FLJ37035 SHFL CTNS NUDCD3 DMRT3 TRAF4 ZNF135 OGFR RANGAP1 RAB9BP1 ARRDC1 SERPING1 TCEAL6 NDUFS3 MIS12 AURKAIP1 FOXRED2 RHBDF1
CCDC22 IFT46 POTEF GNAI2 PMS2P9 ZNF557 ATP13A2 CIDECP1 GRM3 NAXE ARF1 ASB3 DHODH WASH2P CAD SUPT5H FRMD3 SLC25A4 GPIHBP1 CFAP410 PER1 DNTTIP1 RNF5P1 ZNF575 PHB1
SLC6A8 VAC14 LOC440895 SOWAHB RAC1 EFNA3 GSTT2 TSLIG3C AHCY SEMA4C SCRT1 WDR91 NPLOC4 MAL CCNB1IP1 ANKRD62 NME1 IZUMO4 CUL1 FASN PIP4P1 NAP1L4 TYMSOS MYO19 LOC728327
MPL PLD3 ARIH2OS CLCN4 RETSAT MYO6 CRCP KHDC1 CNTN2 LHPP NDUFA8 EGLN2 FBF1 FAAH MPV17 GALNT1 CHD4 MFGE8 PSMB6 TRMT2B ATG4B CDK10 PRKCQ-AS1 WDR74 SAT2
PIGG CBLL1 SYNGR3 PSMC3 ZNF497 COL20A1 UBQLN4 PFKM DPAGT1 RPSAP9 BICDL2 SNU13 FCHO1 TM9SF2 MYO18A TRMO SERP2 ATP5MC2 MEGF8 LYPLA2 MAPK8IP2 ZNF414 SPCS1 LOC729859 NINJ2
LGI3 SNHG15 SESN2 MAP4K2 DPY19L1P1 ROR2 PDIA5 IL1RAPL1 E2F4 NAA20 KCNJ11 DCTPP1 MRPL33 CD22 CTSK GRK6 TRIM54 RHBDL3 PAF1 USE1 SNW1 TTYH2 SMG5 MFSD12 SLC25A6
NAPEPLD HAGH ARSA KATNIP RHOG UNC13B SLC35D2 NPHP4 LMAN2 PGAP6 SCG5 HSD17B8 FRMD5 PLXNB1 LINC00515 TREM2 MTFP1 GNG3 LOC145783 ING1 IKBKG HIRIP3 NUBP2 KHK MYL5
AHSA2P DYNC1I1 CLASRP CTSB HACL2 MOK PIM3 MYLK4 FRG1 BUD31 FHL3 BAX UQCR10 ATP5PD DORIP1 RUNDC3A LAMA3 SHD TBL2 TENM2 DNPH1 PPIEL VSIG4 ELOVL1 KRT10
ABHD17A SLC17A5 SCRN2 CBR1 PCYT2 SRSF8 DDX1 OTUD5 FARSA SPPL2A IPPK COPS7A ZFYVE27 NCDN TAGLN3 CCL1 KLHL26 CCDC106 ADCK1 DNAJA3 PPIAP31 KLHDC9 GTF3C5 FBXW4 SPTAN1
ZGPAT SNX21 TUBB4A PPP1CB MARCHF2 ASMTL TMEM235 ANXA6 JPX GSK3A CHEK2P2 PTGES2 CDH1 ABCA6 SDHAP1 NOMO1 LNP1 PPP1CA GGT7 NDUFC1 ZNF517 TRIM25 TSNAXIP1 RIC8A FOXRED1
SNX11 FBXL15 FBN1 TP53I13 FAM238C ZWINT UBR4 EMD KRTAP5-6 ETFDH CLUL1 GDI2 DTL FEZ2 SFRP2 KDM3A DGCR6L CLBA1 ADA LOC388955 RELL2 HPN SAP30L CTAGE4 SLC25A12
TRAPPC8 AMOTL2 FAM168B UBIAD1 PPL ATP9B PGAM1 ASPNAT ASL MRM3 CSTF3 MMADHC FAM131B QRSL1 PUS1 ECE1 KNOP1 SUPT4H1 LCN15 FCGR3A ZFTRAF1 APBB3 WDR59 HMOX2 UCP2
FOLH1B TMEM101 MKRN1 PREP ATG5 SKIC2 MAN2A2 COL9A3 UMODL1-AS1 GPR161 CFB LAMTOR5 LRP5 DYNC1I2P1 CRYBB2P1 ASPM MYRF TMEM198 ANKRD9 POLR1C NDUFA11 SUOX KRCC1 SELENOW MZF1
STKLD1 COPZ1 ATP6V1B1 NME2 GAS1 RABEPK HLA-DRB5 ERICH4 TRIM2 C14orf119 MAN2C1 RTL8A RPS6KB1 ZMYND8 SNHG20 MRPL43 COX5B TAB1 ZSCAN12 NR1D1 CA1 FBXW9 DENND3 MYBPHL PPP3CC
DANCR DHPS CIP2A SUV39H1 TDRD1 IRAG1-AS1 IMP4 SCAP EXOSC1 RTN1 POT1 UGCG HAX1 MLX MOSMO CYP27A1 ETV4 TAS2R20 SLC11A2 UBE2S DECR2 VPS39 IFI6 HYAL2 DEPDC5
CCDC86 AP1S1 BICD2 TYW1 MATN1-AS1 NKIRAS2 PIK3C2B RRP12 SF3A3 TMEM186 REEP4 SLC6A20 SNAPC2 PIN1 COA3 TM2D1 IFRD2 NEURL2 KLHL17 TUBGCP4 PXMP4 JADE2 FOXK1 SV2A PSG11

Low expression (288):
H3C10, CCNC, RNF103, PSPC1, IPMK, TOMM20L, LINC01126, RFX1, PRIM2, RNF19B, S100A5, SMARCA5, HCG18, TIGD4, SNAP29, ETV3, OR2T6, NOX5, SCAF1, CYP17A1, TRIM4, H1-4, ZNF624, B3GNT8, BCL2L13,
OSBP, CAPN8, C3orf22, IPO8, H2BC5, SAA1, ZNF486, DYTN, GOLGA8EP, ST13P18, RNU12-2P, IFT20, H2AC17, ZSCAN10, PWAR5, ALPP, LRRFIP2, RFX7, ALG11, CHRFAM7A, AQP2, HOXB4, LOC100288560, DPEP3, ARID1B,
ZNF570, RCOR3, LOC729887, PIMREG, LINC01249, LOC644422, C16orf46, GSR, TSLIG2, PAPOLA, DRICH1, DDR2, PSORS1C2, IREB2, SENP8, H2AC21, FLJ22184, SMARCE1, GNRH2, ZNF33A, NCCRP1, H2AC20, CELF6, PCDHGC4, MYO3A,
ZNF75A, LOC727803, NFXL1, HSPC081, SPSB4, ZSCAN20, GH2, TTC1, ZNF623, NAP1L6P, FLJ11292, H2BC11, CSNK1A1P1, ATXN1L, AK9, MYRF-AS1, UCP3, RAVER2, ZNF14, RASSF3, HCRTR2, ARID4A, KRT15, ZNF674, TENM1,
DIS3L2, PDIA3, TLK2, SSBP1, HTR6, CSNK1D, TMEM239, FRMPD3, CYP2W1, DCDC1, TMEM220, ZNF844, OGDH, KRTAP4-11, LPIN2, TOP1P1, DDX52, ZNF763, LOC100131582, USP27X-DT, UBXN2A, KDM2A, ELANE, BCL9, BTN2A3P,
CGB1, EXOC3L2, MEX3D, CAPZA2, SDC1, KRTAP19-5, NF1, MAB21L2, FITM2, TIGD7, PNRC2, HLCS, ZNF479, ARRB1, RNF216P1, OR2A14, NGF, ERC1, CLASP1, H2BC13, C11ORF48, H3C4, ZNF625, H2BC9, TMEM72,
KRTAP8-1, RPP38-DT, ZNF880, RBAKDN, OPN1MW, FOXJ1, ZNF846, MPZL1, ZNF83, LOC284648, RALGPS2, HTATSF1, LOC646517, SLC22A12, KLK15, IL31, MTMR8, CAMKMT, PRCC, PPY, DNAJC9, TAC4, SH2B2, FFAR4, FBRSL1,
MAMSTR, A2ML1, OR1F1, FMC1, TATDN1, GPR75, GOLGA8IP, FAM187B, SCARNA17, ZNF510, ZNF675, ZC3H13, HOXD8, CD276, CPSF7, RHBDD3, SMIM22, SLC2A4, ITGA5, PLXNA3, MBNL1, IPO7, VCF1, EFNA4, CHD2,
C2CD4B, LOC392264, METTL27, ASPH, ZNF808, SREK1, BAGE4, HNMT, WDR20, NAMPT, PYGO1, MIER3, CCDC66, CLRN2, POLR3G, ART5, CBX1, IBA57, H2BC10, CSNK2A3, ZFAND1, ZNF746, LOC642852, GRM2, ACER1,
WASHC2C, BCLAF3, LOC642929, ZNF638, HOXB7, BRAF, SERAC1, SCRT2, HAPSTR1, NKX6-3, MACF1, CHAC2, PPIL4, ERVV-1, DES, IRX5, DDX19A, RAB8A, LINC02913, VSIG10L, PEX10, KISS1, FNDC3A, PRTG, FAM9B,
CBL, LRP1, ZNF600, LRRC37A3, H3C2, ZNF155, CLDN23, TMCC1, CEBPG, HCN4, H2BC17, TRIM49B, ELK3, TSSK3, RBM12B, TAB2, FAM163A, MATCAP2, PLCB3, LOC100130100, KRTAP5-1, HBE1, KMT2A, FLJ38379, RNF222,
OR11A1, JHY, RBM22, SLC26A2, PHETA1, ZNF224, INTS6, GSPT2, LOC100129831, EPHA1, MAPT-AS1, ARGLU1, AGRP
